Organism: Homo sapiens
Source: CellMarker 2.0
Tissue: Peripheral blood
Condition: normal

Marker genes (2):
- CD3: company (PMID )
- CD8A (CD8 subunit alpha): reported as CD8; company (PMID )

Cell type: Cytotoxic CD8+ T cell, Peripheral blood
Cell Ontology: CL:0000794
